Set: SEPTIN4-AS1
Species: Homo sapiens
Database: Enrichr library lncHUB lncRNA Co-Expression
Set type: genes whose expression correlates most with the named gene across public RNA-seq samples
Resource: https://amp.pharm.mssm.edu/lnchub/

Genes (100):
- ABCA2 (ATP binding cassette subfamily A member 2)
- ADARB2 (adenosine deaminase RNA specific B2 (inactive))
- ALDOC (aldolase, fructose-bisphosphate C)
- AMER2 (APC membrane recruitment protein 2)
- ANKS1B (ankyrin repeat and sterile alpha motif domain containing 1B)
- APBB1 (amyloid beta precursor protein binding family B member 1)
- ATP6V1G2 (ATPase H+ transporting V1 subunit G2)
- B3GAT1 (beta-1,3-glucuronyltransferase 1)
- BACE1 (beta-secretase 1)
- BRSK1 (BR serine/threonine kinase 1)
- CARNS1 (carnosine synthase 1)
- CHADL (chondroadherin like)
- CLASP2 (cytoplasmic linker associated protein 2)
- CLDN11 (claudin 11)
- CLDND1 (claudin domain containing 1)
- CMTM5 (CKLF like MARVEL transmembrane domain containing 5)
- CNDP1 (carnosine dipeptidase 1)
- CNP (2',3'-cyclic nucleotide 3' phosphodiesterase)
- CNTN2 (contactin 2)
- CNTNAP4 (contactin associated protein family member 4)
- CTNND2 (catenin delta 2)
- CYP46A1 (cytochrome P450 family 46 subfamily A member 1)
- DAAM2 (dishevelled associated activator of morphogenesis 2)
- DBNDD2 (dysbindin domain containing 2)
- DIPK1C (divergent protein kinase domain 1C)
- DNAJC6 (DnaJ heat shock protein family (Hsp40) member C6)
- DNM3 (dynamin 3)
- DPYSL2 (dihydropyrimidinase like 2)
- ELAVL3 (ELAV like RNA binding protein 3)
- ERMN (ermin)
- FAM107A (family with sequence similarity 107 member A)
- FAM219A (family with sequence similarity 219 member A)
- FEZ1 (fasciculation and elongation protein zeta 1)
- FGF1 (fibroblast growth factor 1)
- GDI1 (GDP dissociation inhibitor 1)
- GNAO1 (G protein subunit alpha o1)
- GPM6B (glycoprotein M6B)
- GPR37 (G protein-coupled receptor 37)
- GPR62 (G protein-coupled receptor 62)
- GPRC5B (G protein-coupled receptor class C group 5 member B)
- GRM3 (glutamate metabotropic receptor 3)
- HAPLN2 (hyaluronan and proteoglycan link protein 2)
- HEPACAM (hepatic and glial cell adhesion molecule)
- HEPN1 (hepatocellular carcinoma, down-regulated 1)
- IQCK (IQ motif containing K)
- KCNJ10 (potassium inwardly rectifying channel subfamily J member 10)
- KCNJ9 (potassium inwardly rectifying channel subfamily J member 9)
- KLHL32 (kelch like family member 32)
- LMTK1 (lemur tail kinase 1)
- MAG (myelin associated glycoprotein)
- MAP6D1 (MAP6 domain containing 1)
- MAPK8IP1 (mitogen-activated protein kinase 8 interacting protein 1)
- MBP (myelin basic protein)
- MOBP (myelin associated oligodendrocyte basic protein)
- MOCS1 (molybdenum cofactor synthesis 1)
- MOG (myelin oligodendrocyte glycoprotein)
- MTURN (maturin, neural progenitor differentiation regulator homolog)
- MVB12B (multivesicular body subunit 12B)
- NACC2 (NACC family member 2)
- NCAM1 (neural cell adhesion molecule 1)
- NDRG2 (NDRG family member 2)
- NKAIN2 (sodium/potassium transporting ATPase interacting 2)
- OMG (oligodendrocyte myelin glycoprotein)
- OPALIN (oligodendrocytic myelin paranodal and inner loop protein)
- OTUD7A (OTU deubiquitinase 7A)
- PAQR6 (progestin and adipoQ receptor family member 6)
- PEX5L (peroxisomal biogenesis factor 5 like)
- PHLPP1 (PH domain and leucine rich repeat protein phosphatase 1)
- PIP4K2A (phosphatidylinositol-5-phosphate 4-kinase type 2 alpha)
- PLEKHB1 (pleckstrin homology domain containing B1)
- PLP1 (proteolipid protein 1)
- PNMA8C (PNMA family member 8C)
- PPP2R2B (protein phosphatase 2 regulatory subunit Bbeta)
- PRR18 (proline rich 18)
- QKI (QKI, KH domain containing RNA binding)
- RAPGEF4 (Rap guanine nucleotide exchange factor 4)
- SEC14L5 (SEC14 like lipid binding 5)
- SEPTIN4 (septin 4)
- SEPTIN8 (septin 8)
- SH3GL3 (SH3 domain containing GRB2 like 3, endophilin A3)
- SHISA4 (shisa family member 4)
- SIRT2 (sirtuin 2)
- SLAIN1 (SLAIN family member 1)
- SLC5A11 (solute carrier family 5 member 11)
- SLC6A1 (solute carrier family 6 member 1)
- SLCO1A2 (solute carrier organic anion transporter family member 1A2)
- STMN4 (stathmin 4)
- SYS1-DBNDD2 (SYS1-DBNDD2 readthrough (NMD candidate))
- SYT11 (synaptotagmin 11)
- TMEM144 (transmembrane protein 144)
- TMEM151A (transmembrane protein 151A)
- TMEM235 (transmembrane protein 235)
- TMOD2 (tropomodulin 2)
- TPPP (tubulin polymerization promoting protein)
- TTLL7 (tubulin tyrosine ligase like 7)
- TTYH2 (tweety family member 2)
- TUBB4A (tubulin beta 4A class IVa)
- VXN (vexin)
- WBP2 (WW domain binding protein 2)
- ZNF536 (zinc finger protein 536)
